Organism: Homo sapiens
Source: miEAA, miRPathDB Reactome mature

microRNAs (1):
- hsa-miR-26b-3p

microRNA set: Phase 1 - inactivation of fast Na+ channels
